aldose reductase (NADPH) activity
Drosophila melanogaster, Gene Ontology annotations

Catalysis of the reaction: an alditol + NADP+ = an aldose + NADPH + H+.

Identifier: GO:0004032
Synonyms: alditol:NADP+ 1-oxidoreductase activity
Parent terms: is a alcohol dehydrogenase (NADP+) activity
Aspect: molecular function
Evidence codes: IBA biological aspect of ancestor; IDA direct assay; IEA electronic annotation; ISS sequence or structural similarity; TAS traceable author statement

Genes annotated directly (3):
- Akr1B (Aldo-keto reductase 1B): enables, IDA PMID:31350199; ISS; IBA; IEA
- CG10638 (uncharacterized protein): enables, TAS PMID:35687590; ISS; IBA
- CG10863 (uncharacterized protein): enables, IBA

Genes annotated directly: enables, ISS; IBA (4):
- CG12766 (uncharacterized protein)
- CG2767 (uncharacterized protein)
- CG6083 (uncharacterized protein)
- CG9436 (uncharacterized protein)
